Gene set: aak1
Species: Homo sapiens
Database: Harmonizome dataset GeneRIF Biological Term Annotations
Description: AP2 associated kinase 1. Adaptor-related protein complex 2 (AP-2 complexes) functions during receptor-mediated endocytosis to trigger clathrin assembly, interact with membrane-bound receptors, and recruit encodytic accessory factors. This gene encodes a member of the SNF1 subfamily of Ser/Thr protein kinases. The protein interacts with and phosphorylates a subunit of the AP-2 complex, which promotes binding of AP-2 to sorting signals found in membrane-bound receptors and subsequent receptor endocytosis. Its kinase activity is stimulated by clathrin. Alternatively spliced transcript variants have been described, but their biological validity has not been determined. [provided by RefSeq, Jul 2008] (NCBI Entrez Gene Database, 22848)
Set type: biological term
Association: gene-biological term associations from literature-supported statements describing functions of genes
Measurement: association by literature curation

Genes (2):
AAK1 ZNF43
